Disease: Thyroid Cancer, Nonmedullary, 5
Species: Homo sapiens
Database: Rat Genome Database disease ontology annotations
Identifier: DOID:9007597
Synonyms: NMTC5
Parent terms: is a papillary thyroid carcinoma
Evidence codes: IAGP association of genotype and phenotype

Genes annotated directly (1):
- HABP2 (hyaluronan binding protein 2): IAGP from ClinVar; IAGP from ClinVar PMID:25741868 | susceptibility, IAGP from OMIM
